Curated Gene Ontology annotations of one organism (part 2 of 2)
Evidence codes: EXP inferred from experiment; IC inferred by curator; IDA direct assay; IGI genetic interaction; IMP mutant phenotype; IPI physical interaction; ISS sequence or structural similarity; NAS non-traceable author statement; ND no data

ATP binding (molecular function, GO:0005524)
- AGAP000634: enables, ISS

ATP hydrolysis activity (molecular function, GO:0016887)
- Act5C (Actin-5C): enables, ISS
- Mcm6 (DNA replication licensing factor Mcm6): enables, ISS

ATP:ADP antiporter activity (molecular function, GO:0005471)
- AGAP002358 (ADP/ATP translocase 2): enables, ISS
- AGAP006782 (ADP/ATP translocase 1): enables, ISS

DNA binding (molecular function, GO:0003677)
- 1269026: enables, ISS
- exd: enables, ISS

DNA helicase activity (molecular function, GO:0003678)
- AGAP000634: enables, ISS

DNA-binding transcription factor activity (molecular function, GO:0003700)
- abd-A: enables, ISS
- exd: enables, ISS

GTPase activity (molecular function, GO:0003924)
- AGAP009737: enables, ISS
- mRRF2: enables, ISS

L-alanine:glyoxylate transaminase activity (molecular function, GO:0008453)
- HKT: enables, IDA PMID:16262702; enables, ISS

L-kynurenine:glyoxylate transaminase activity (molecular function, GO:0047315)
- HKT: enables, IDA PMID:16262702

L-tryptophan 2,3-dioxygenase activity (molecular function, GO:0004833)
- AGAP002721: enables, ISS

UDP-glucosyltransferase activity (molecular function, GO:0035251)
- AGAP004267: enables, ISS

acetylcholinesterase activity (molecular function, GO:0003990)
- Ace (Acetylcholinesterase): enables, ISS

actin binding (molecular function, GO:0003779)
- Moe: enables, ISS

alanyl aminopeptidase activity (molecular function, GO:0016285)
- APN1: enables, EXP PMID:26075520

apyrase activity (molecular function, GO:0004050)
- AgaP_AGAP011026: enables, IDA PMID:39294191

aspartate 1-decarboxylase activity (molecular function, GO:0004068)
- 1276534 (Uncharacterized protein): NOT enables, IDA PMID:19842059

blue light photoreceptor activity (molecular function, GO:0009882)
- Cry1: enables, ISS

catechol oxidase activity (molecular function, GO:0004097)
- PPO8 (Phenoloxidase 8): enables, IDA PMID:26732497
- Q58IU3 (Laccase-2 isoform A): enables, IDA PMID:22198355

coreceptor activity (molecular function, GO:0015026)
- Orco: enables, IGI with FB:FBgn0037324 PMID:26416146

cytochrome-c oxidase activity (molecular function, GO:0004129)
- COIII (Cytochrome c oxidase subunit 3): enables, ISS
- COII (Cytochrome c oxidase subunit 2): enables, ISS
- COI (Cytochrome c oxidase subunit 1): enables, ISS

dynein complex binding (molecular function, GO:0070840)
- AGAP009594: enables, ISS

enzyme activator activity (molecular function, GO:0008047)
- AgaP_AGAP011026: enables, IDA (has input UniProtKB:P00750) PMID:39294191

flavin adenine dinucleotide binding (molecular function, GO:0050660)
- Cry1: enables, ISS

gap junction channel activity (molecular function, GO:0005243)
- shakB: enables, ISS

glucosamine-6-phosphate deaminase activity (molecular function, GO:0004342)
- Gnpda1: enables, ISS

glutamate decarboxylase activity (molecular function, GO:0004351)
- 1276534: enables, IDA PMID:19842059

glutathione transferase activity (molecular function, GO:0004364)
- GstD1: enables, ISS
- GstD7: enables, ISS

guanosine phosphorylase activity (molecular function, GO:0047975)
- pnp (Purine nucleoside phosphorylase): enables, EXP PMID:17918964

heme binding (molecular function, GO:0020037)
- AGAP002721: enables, ISS

histone H3R17 methyltransferase activity (molecular function, GO:0035642)
- CARM1: enables, ISS

histone H3R2 methyltransferase activity (molecular function, GO:0070611)
- CARM1: enables, ISS

histone H3R26 methyltransferase activity (molecular function, GO:0140903)
- CARM1: enables, ISS

hydroxyacid-oxoacid transhydrogenase activity (molecular function, GO:0047988)
- AGAP006646: enables, ISS

identical protein binding (molecular function, GO:0042802)
- APN1: enables, IPI with UniProtKB:Q7Q2T8 PMID:26075520

iron-sulfur cluster binding (molecular function, GO:0051536)
- Nubp1: enables, ISS

kynurenine 3-monooxygenase activity (molecular function, GO:0004502)
- kh: enables, ISS

metallodipeptidase activity (molecular function, GO:0070573)
- ANCE2: enables, IDA PMID:31682720

metallopeptidase activity (molecular function, GO:0008237)
- APN1: enables, IDA PMID:26075520

methylmalonate-semialdehyde dehydrogenase (acylating, NAD+) activity (molecular function, GO:0004491)
- AGAP002499 (Probable methylmalonate-semialdehyde/malonate-semialdehyde dehydrogenase [acylating], mitochondrial): enables, ISS

methylthioribulose 1-phosphate dehydratase activity (molecular function, GO:0046570)
- AGAP000470 (Probable methylthioribulose-1-phosphate dehydratase): enables, ISS

microtubule binding (molecular function, GO:0008017)
- spas: enables, ISS
- hook: enables, ISS

microtubule severing ATPase activity (molecular function, GO:0008568)
- spas: enables, ISS

molecular function inhibitor activity (molecular function, GO:0140678)
- AgaP_AGAP008004 (Salivary thrombin inhibitor anophelin): enables, EXP PMID:28592490

molecular_function (molecular function, GO:0003674)
- WDY: enables, ND
- cue (Protein cueball): enables, ND

molybdenum cofactor sulfurtransferase activity (molecular function, GO:0008265)
- mal: enables, ISS

molybdopterin synthase activity (molecular function, GO:0030366)
- Mocs2: contributes to, ISS

molybdopterin-synthase sulfurtransferase activity (molecular function, GO:0061604)
- AGAP001737: enables, ISS

muscle alpha-actinin binding (molecular function, GO:0051371)
- Q7PTE3: enables, ISS

myostimulatory hormone activity (molecular function, GO:0016084)
- PBAN: enables, ISS

neuropeptide hormone activity (molecular function, GO:0005184)
- npf: enables, ISS
- sNPF: enables, ISS
- PBAN: enables, ISS
- CRZ: enables, ISS

odorant binding (molecular function, GO:0005549)
- OR2: enables, IDA PMID:14724626
- OR1: enables, IDA PMID:14724626

olfactory receptor activity (molecular function, GO:0004984)
- OR2: enables, IDA PMID:14724626
- Orco: enables, IMP PMID:15037749
- GPRgr22: enables, IMP PMID:17167414
- OR1: enables, IDA PMID:14724626
- GPRgr24: enables, IMP PMID:17167414

oxidoreductase activity, acting on diphenols and related substances as donors, oxygen as acceptor (molecular function, GO:0016682)
- Q58IU2 (Laccase-2 isoform B): enables, IDA PMID:22198355

palmitoleoyltransferase activity (molecular function, GO:1990698)
- por: enables, ISS

peptidase inhibitor activity (molecular function, GO:0030414)
- AgaP_AGAP007907: enables, IDA PMID:25211214

peptidyl-dipeptidase activity (molecular function, GO:0008241)
- ANCE2: enables, IDA PMID:31682720

photoreceptor activity (molecular function, GO:0009881)
- shakB: enables, ISS

protein binding (molecular function, GO:0005515)
- Ars2: enables, IPI with UniProtKB:P09874 PMID:19661379
- AgaP_AGAP006348: enables, IPI with UniProtKB:A7URS6 PMID:20826443; enables, IPI with UniProtKB:A7URS6, UniProtKB:Q9GYW4 PMID:23055931; enables, IPI with UniProtKB:A7URS6, UniProtKB:C9XI66 PMID:23055931
- CLIPB9: enables, IPI with UniProtKB:Q7QIJ8 PMID:20953892; enables, IPI with UniProtKB:Q7QIJ8 PMID:25525260
- A7URS6: enables, IPI with UniProtKB:Q7Q5N3 PMID:20826443; enables, IPI with UniProtKB:Q7Q5N3, UniProtKB:Q9GYW4 PMID:23055931; enables, IPI with UniProtKB:C9XI66, UniProtKB:Q7Q5N3 PMID:23055931
- SPCLIP1: enables, IPI with UniProtKB:C9XI63 PMID:24039584
- TEP1: enables, IPI with UniProtKB:A0A1S4HE51 PMID:24039584; enables, IPI with UniProtKB:A7URS6, UniProtKB:Q7Q5N3 PMID:19286136; enables, IPI with UniProtKB:A7URS6, UniProtKB:Q7Q5N3 PMID:23055931
- CLIPB10: enables, IPI with UniProtKB:Q7QIJ8 PMID:33520733
- SRPN2: enables, IPI with UniProtKB:F5HKX0 PMID:20953892; enables, IPI with UniProtKB:F5HKX0 PMID:25525260; enables, IPI with UniProtKB:Q7QBP4 PMID:33520733
- AgaP_AGAP007907: enables, IPI with UniProtKB:P08246 PMID:25211214
- AgaP_AGAP011026: enables, IPI with UniProtKB:P00750 (part of venom-mediated fibrinolysis) PMID:39294191

protein-arginine omega-N asymmetric methyltransferase activity (molecular function, GO:0035242)
- CARM1: enables, IDA PMID:19472346

protein-arginine omega-N monomethyltransferase activity (molecular function, GO:0035241)
- CARM1: enables, IDA PMID:19472346

protein-arginine omega-N symmetric methyltransferase activity (molecular function, GO:0035243)
- Art7 (Protein arginine N-methyltransferase 7): enables, ISS

protein-containing complex binding (molecular function, GO:0044877)
- AGAP012199 (Histone H2B): enables, ISS (has input NuA4 histone acetyltransferase complex)

pyridoxal phosphate binding (molecular function, GO:0030170)
- HKT: enables, IDA PMID:16585514

serine-type endopeptidase activity (molecular function, GO:0004252)
- CLIPB8: enables, IDA PMID:26926112
- CLIPB9: enables, IDA PMID:20953892; enables, IDA PMID:25525260; enables, IDA PMID:33520733
- CLIPB10: enables, IDA PMID:33520733

serine-type endopeptidase inhibitor activity (molecular function, GO:0004867)
- SRPN2: enables, IDA PMID:20953892; enables, IDA PMID:25525260; enables, IMP PMID:33520733

tRNA binding (molecular function, GO:0000049)
- AGAP005220: enables, ISS

taste receptor activity (molecular function, GO:0008527)
- Orco: enables, IMP PMID:15037749
- GPRgr22: enables, IMP PMID:17167414
- GPRgr24: enables, IMP PMID:17167414

translation elongation factor activity (molecular function, GO:0003746)
- AGAP009737: enables, ISS

translation initiation factor activity (molecular function, GO:0003743)
- eIF3-S9: enables, ISS

trehalose transmembrane transporter activity (molecular function, GO:0015574)
- Tret1: enables, IDA PMID:20035867

tyrosinase activity (molecular function, GO:0004503)
- Q58IU3: enables, IDA PMID:22198355

zinc ion binding (molecular function, GO:0008270)
- AGAP000470: enables, ISS
- APN1: enables, IDA PMID:26075520
- ANCE2: enables, IDA PMID:31682720

Golgi apparatus (cellular component, GO:0005794)
- Papst2: located in, ISS

Golgi membrane (cellular component, GO:0000139)
- gammaCop (Coatomer subunit gamma): located in, ISS

PeBoW complex (cellular component, GO:0070545)
- AGAP007244: part of, ISS

SMC loading complex (cellular component, GO:0032116)
- 1281819: part of, ISS

actin cytoskeleton (cellular component, GO:0015629)
- Q7PTE3: located in, ISS

adherens junction (cellular component, GO:0005912)
- Moe: located in, ISS

apical plasma membrane (cellular component, GO:0016324)
- Cad1 (Cadherin-AgCad1): located in, EXP PMID:18407662

axonemal microtubule (cellular component, GO:0005879)
- AGAP002877: located in, ISS

axoneme (cellular component, GO:0005930)
- AGAP009594: located in, ISS

cellular_component (cellular component, GO:0005575)
- WDY: is active in, ND
- cue: is active in, ND

chromatin (cellular component, GO:0000785)
- 1281819: located in, ISS

chromosome (cellular component, GO:0005694)
- AGAP009949 (Cytokine-like nuclear factor N-PAC): located in, ISS

ciliary membrane (cellular component, GO:0060170)
- Ir21a: located in, IDA PMID:32029627

cilium (cellular component, GO:0005929)
- AGAP002877: located in, ISS

clathrin-coated pit (cellular component, GO:0005905)
- alpha-Adaptin: located in, ISS

cytoplasm (cellular component, GO:0005737)
- AGAP002539 (Integrator complex subunit 3 homolog): located in, ISS
- gammaCop: located in, ISS
- PrBP (Probable cGMP 3',5'-cyclic phosphodiesterase subunit delta): located in, ISS
- RpL5 (Large ribosomal subunit protein uL18): located in, ISS
- RpS26: located in, ISS
- lig: located in, ISS
- CARM1: located in, ISS
- nkd (Protein naked cuticle homolog): located in, ISS
- king-tubby (Protein king tubby): located in, ISS
- Gnpda1: located in, ISS
- Cry1: located in, ISS

cytoplasmic side of rough endoplasmic reticulum membrane (cellular component, GO:0098556)
- RpS26: located in, ISS

cytosol (cellular component, GO:0005829)
- AGAP005651: located in, ISS
- AGAP005220: located in, ISS
- AGAP001737: located in, ISS
- Nubp1: located in, ISS
- Mocs2: located in, ISS

cytosolic small ribosomal subunit (cellular component, GO:0022627)
- RpS26: part of, ISS

dynactin complex (cellular component, GO:0005869)
- DCTN2-p50: part of, ISS

endoplasmic reticulum (cellular component, GO:0005783)
- gammaCop: located in, ISS
- por: located in, ISS

endoplasmic reticulum lumen (cellular component, GO:0005788)
- AGAP004267: located in, ISS

endoplasmic reticulum membrane (cellular component, GO:0005789)
- por: located in, ISS

endosome (cellular component, GO:0005768)
- hook: located in, ISS

eukaryotic translation initiation factor 3 complex (cellular component, GO:0005852)
- eIF3-S9: part of, ISS

exon-exon junction complex (cellular component, GO:0035145)
- Pym: part of, ISS

extracellular region (cellular component, GO:0005576)
- PPO8: located in, ISS
- AgaP_AGAP006348: located in, IDA PMID:19286136
- npf: located in, ISS
- Q5XLG7 (Tox-SGS domain-containing protein): located in, IDA PMID:17913537
- CLIPA28: located in, IDA PMID:33045027; located in, EXP PMID:31765430
- sNPF: located in, ISS
- A0A453YY93: located in, IDA PMID:25012124
- CLIPB14: located in, IDA PMID:16188883
- A7URS6: located in, IDA PMID:19286136
- Def3: located in, IDA PMID:18353100
- CLIPA8: located in, IDA PMID:33045027; located in, IDA PMID:23166497; located in, IDA PMID:17537726
- GstD1: located in, ISS
- SPCLIP1: located in, IDA PMID:33045027; located in, IDA PMID:24039584
- D7r3 (Short form salivary protein D7R3): located in, IDA PMID:17913537
- Q8WR33 (Salivary gland 1-like 3 protein): located in, IDA PMID:17913537
- Q5XLG6 (Tox-SGS domain-containing protein): located in, IDA PMID:17913537
- CLIPC9: located in, IDA PMID:33045027
- TEP1: located in, IDA PMID:15006349; located in, IDA PMID:23166497; located in, IDA PMID:25012124
- gSG1b (GSG1b protein): located in, IDA PMID:17913537
- gVAG (Venom allergen-1): located in, IDA PMID:17913537
- 1274579 (Lipid droplet-associated hydrolase): located in, IDA PMID:17913537
- GstD7: located in, ISS
- PBAN: located in, ISS
- SRPN2: located in, IDA PMID:20953892; located in, IDA PMID:16113656
- AgaP_AGAP000150: located in, IDA PMID:17913537
- CRZ: located in, ISS
- AgaP_AGAP011026: located in, IDA PMID:17913537; located in, IDA PMID:39294191
- Q8WR35 (D7 protein long form): located in, IDA PMID:17913537
- MAL1 (Salivary alpha-glucosidase): located in, IDA PMID:17913537
- AGAP009593: located in, ISS
- D7r4 (Short form salivary protein D7R4): located in, IDA PMID:17913537
- CLIPB15: located in, IDA PMID:16188883
- D7r2 (Short form salivary protein D7R2): located in, IDA PMID:17913537

gap junction (cellular component, GO:0005921)
- shakB: located in, ISS

lysosome (cellular component, GO:0005764)
- psidin: located in, ISS

membrane (cellular component, GO:0016020)
- OR2: located in, IDA PMID:14724626
- Orco: located in, IC PMID:15037749
- GPRgr22: located in, IC PMID:17167414
- OR1: located in, NAS PMID:14724626
- GPRgr24: located in, IC PMID:17167414

microtubule associated complex (cellular component, GO:0005875)
- unc-104: part of, ISS

mitochondrial inner membrane (cellular component, GO:0005743)
- AGAP011291 (Essential MCU regulator, mitochondrial): located in, ISS
- COIII: located in, ISS
- COII: located in, ISS
- AGAP002358: located in, ISS
- mt:Cyt-b (Cytochrome b): located in, ISS
- AGAP006782: located in, ISS
- COI: located in, ISS

mitochondrial large ribosomal subunit (cellular component, GO:0005762)
- mRpL23 (Large ribosomal subunit protein uL23m): part of, ISS
- mRpL33 (Large ribosomal subunit protein bL33m): part of, ISS

mitochondrial outer membrane (cellular component, GO:0005741)
- kh: located in, ISS

mitochondrion (cellular component, GO:0005739)
- retm (Protein real-time): located in, ISS
- mRpL23: located in, ISS
- AGAP002499: located in, ISS
- AGAP006646: located in, ISS
- mRpL33: located in, ISS

molybdopterin synthase complex (cellular component, GO:1990140)
- Mocs2: part of, ISS

neuromuscular junction (cellular component, GO:0031594)
- Fsn: located in, ISS

nucleoplasm (cellular component, GO:0005654)
- Ars2: located in, ISS
- 1281819: located in, ISS

nucleosome (cellular component, GO:0000786)
- 1269026: part of, ISS

nucleus (cellular component, GO:0005634)
- AGAP002539: located in, ISS
- PrBP: located in, ISS
- RpL5: located in, ISS
- 1281819: located in, ISS
- CARM1: located in, ISS
- nkd: located in, ISS
- king-tubby: located in, ISS
- Cry1: located in, ISS
- AGAP000634: located in, ISS
- exd: located in, ISS

peroxisome (cellular component, GO:0005777)
- HKT: located in, ISS

plasma membrane (cellular component, GO:0005886)
- pk: located in, ISS
- Moe: located in, ISS
- snmp1 (Sensory neuron membrane protein 1): located in, ISS
- Tret1: located in, IDA PMID:20035867
- nkd: located in, ISS
- alpha-Adaptin: located in, ISS
- EBP (Enolase-binding protein): located in, EXP PMID:24474798
- pHCl-2 (pH-sensitive chloride channel 2): located in, ISS

ribosome (cellular component, GO:0005840)
- RpS26: part of, ISS

rough endoplasmic reticulum (cellular component, GO:0005791)
- RpS26: located in, ISS

synapse (cellular component, GO:0045202)
- Fsn: located in, ISS

transcription regulator complex (cellular component, GO:0005667)
- exd: part of, ISS

vesicle (cellular component, GO:0031982)
- DCTN2-p50: located in, ISS

Organism: Anopheles gambiae
